# Echovirus 9 strain Hill polyprotein region 5

Organism: Homo sapiens
Source: Enrichr library Virus-Host PPI P-HIPSTer 2020
Set type: human proteins that interact, or are predicted to interact, with a virus or viral protein
Resource: http://phipster.org/

Genes (10):
GRB2 SFN SRC STAT1 YWHAB YWHAE YWHAG YWHAH YWHAQ YWHAZ
